Organism: Homo sapiens
Source: DSigDB
Evidence: PubChem bioassay activity

Targets (2):
- CYP1A2 (cytochrome P450 family 1 subfamily A member 2)
- CYP3A4 (cytochrome P450 family 3 subfamily A member 4): Potency 3.9811 uM; Potency 12.5893 uM; Potency 15.8489 uM

Compound: IBMX
